PSMD1 (Homo sapiens): relations recorded in MSigDB transcription factor motif sets

PSMD1 has its expression controlled by GTF3A; JUN; MEIS1; NFE2; NFE2L2; POU1F1; SP1.